# acetylglutamate kinase activity

Organism: Arabidopsis thaliana
Source: Gene Ontology annotations
Aspect: molecular function
Evidence codes: IBA biological aspect of ancestor; IDA direct assay; IEA electronic annotation

Catalysis of the reaction: ATP + N-acetyl-L-glutamate = ADP + N-acetyl-L-glutamate-5-phosphate.

Genes annotated directly (1):
- NAGK (N-acetyl-l-glutamate kinase): enables, IDA PMID:16377628; IEA; IBA

Identifier: GO:0003991
Parent terms: is a kinase activity; is a phosphotransferase activity, carboxyl group as acceptor
